# propionate biosynthetic process (GO:0019542)

Organism: Mus musculus
Source: miEAA, GO Annotations indirect mature

microRNAs (6):
- mmu-miR-181a-5p
- mmu-miR-324-3p
- mmu-miR-466d-5p
- mmu-miR-466i-5p
- mmu-miR-466k
- mmu-miR-466l-5p
